# retinopathy-sensory neuropathy syndrome

Organism: Caenorhabditis elegans
Source: Alliance of Genome Resources disease annotations
Evidence codes: IEA electronic annotation

A syndrome characterized by progressive visual impairment due to retinopathy (usually retinitis pigmentosa) and progressive sensory neuropathy resulting in distal sensory loss of various modalities (vibration, proprioception, pain) that has material basis inhomozygous or compound heterozygous mutation in the FLVCR1 gene on chromosome 1q32.

Associated genes (1):
- C09D4.1 (putative MFS-type transporter C09D4.1): implicated via orthology, IEA based on FLVCR1 (Hsa)

Identifier: DOID:0061157
Synonyms: AXPC1; PCARP; POSTERIOR COLUMN ATAXIA-RETINITIS PIGMENTOSA SYNDROME; posterior column ataxia with retinitis pigmentosa; RETSNS
Parent terms: is a autosomal recessive disease; is a retinitis pigmentosa; is a syndrome; is a Ataxia
